endosomal vesicle fusion
Nakaseomyces glabratus CBS 138, Gene Ontology annotations

The homotypic fusion of endocytic vesicles to form or add to an early endosome.

Identifier: GO:0034058
Synonyms: endosome vesicle fusion
Parent terms: is a vesicle fusion
Aspect: biological process
Evidence codes: IEA electronic annotation

Genes annotated directly (1):
- CAGL0K10076g: acts upstream of or within, IEA
